ectoderm (part 4 of 5)
Xenopus laevis, Alliance of Genome Resources curated wild-type expression

Primary germ layer that is the outer of the embryo's germ layers and gives rise to epidermis and neural tissue.

Identifier: XAO:0000001
Parent terms: is a primary germ layer

Genes expressed here, continued:
- nr3c1.L: (NF stage 10 to 11, RNA in situ) PMID:8135817; (NF stage 13, RNA in situ) PMID:8135817; 2 more
- nr6a1.S (nuclear receptor subfamily 6 group A member 1 S homeolog): (NF stage 10 to 23, RNA in situ) PMID:10452854; (NF stage 13, RNA in situ) PMID:12676320; 5 more
- nradd.S: (NF stage 13, RNA in situ) PMID:15533829; (NF stage 35 and 36, RNA in situ) PMID:15533829; 2 more
- nrarp.L: (NF stage 14, RNA in situ) PMID:29518376; (NF stage 14 to 18, RNA in situ) PMID:12385752
- nrarp.S: (NF stage 10 to 12.5, RNA in situ) PMID:11744373; (NF stage 17, RNA in situ) PMID:20547764; 8 more
- nras.L (neuroblastoma RAS viral (v-ras) oncogene homolog L homeolog): (NF stage 15 to 20, RNA in situ) PMID:28634230
- nrbp2.L: (NF stage 14, RNA in situ) PMID:16607642; (NF stage 19, RNA in situ) PMID:16607642
- nrf1.S: (NF stage 18, RNA in situ) PMID:20503379; (NF stage 11, RNA in situ) PMID:20503379
- nrl.S: (NF stage 27, RNA in situ) PMID:11231068; (NF stage 25 to 32, RNA in situ) PMID:12112470; 1 more
- nrp1.L: (NF stage 16, RNA in situ) PMID:21035438; (NF stage 18, RNA in situ) PMID:22674516; 28 more
- nrp2.L: (NF stage 28, RNA in situ) PMID:18985750; (NF stage 20, RNA in situ) PMID:18985750; 1 more
- nrxn3.L: (NF stage 32, RNA in situ) PMID:16323076
- nsd2.L: (NF stage 16, RNA in situ) PMID:31031646; (NF stage 25 to 35/36, RNA in situ) PMID:31031646; 3 more
- ntn1.L: (NF stage 14 to 16, RNA in situ) PMID:21276789; (NF stage 17, RNA in situ) PMID:21276789; 2 more
- nuak1.L: (NF stage 29 and 30, RNA in situ) PMID:16790480; (NF stage 10, RNA in situ) PMID:16790480; 1 more
- nubp1.L: (NF stage 19, RNA in situ) PMID:23685253; (NF stage 22, RNA in situ) PMID:23685253
- nucb1.S: (NF stage 20, RNA in situ) PMID:16172975
- nucleolin.L: (NF stage 10, RNA in situ) PMID:35041640; (NF stage 18, RNA in situ) PMID:35041640; 2 more
- nudt22.L: (NF stage 10.5, RNA in situ) PMID:11784032
- numbl.L: (NF stage 11 to 29/30, RNA in situ) PMID:24125469
- nupr1.L (nuclear protein 1, transcriptional regulator L homeolog): (NF stage 18, RNA in situ) PMID:11737149; (NF stage 14 to 18, RNA in situ) PMID:11737149
- oat.L: (NF stage 1 to 28, RNA in situ) PMID:25783604
- obscn.L: (NF stage 27, RNA in situ) PMID:22826267
- odad4.L: (NF stage 18, RNA in situ) PMID:17961536
- odc1.L: (NF stage 33 and 34, RNA in situ) PMID:11287202
- ogt.L: (NF stage 15 to 20, RNA in situ) PMID:28634230
- olfm1.S: (NF stage 22, RNA in situ) PMID:11784068; (NF stage 35 and 36, RNA in situ) PMID:11784068; 2 more
- olfm2.L: (NF stage 22 to 35/36, RNA in situ) PMID:11784068; (NF stage 27, RNA in situ) PMID:11784068
- olfm4.L: (NF stage 20, RNA in situ) PMID:15893974
- olig4.L: (NF stage 17, RNA in situ) PMID:23685334; (NF stage 13, RNA in situ) PMID:19347954
- onecut1.L: (NF stage 18, RNA in situ) PMID:22162130
- opa1.L: (NF stage 13, RNA in situ) PMID:28663132
- osgep.L: (NF stage 23, RNA in situ) PMID:34619372; (NF stage 17, RNA in situ) PMID:34619372; 2 more
- otogl2.L: (NF stage 14, RNA in situ) PMID:9449464
- otop3.L: (NF stage 27, RNA in situ) PMID:12711553; (NF stage 24, RNA in situ) PMID:12711553; 2 more
- otud6b.L: (NF stage 13, RNA in situ) PMID:15763213
- otx1.L: (NF stage 22, RNA in situ) PMID:15614781
- otx2.L: (NF stage 13 to 14, RNA in situ) PMID:31491386; (NF stage 13 to 14, RNA in situ) PMID:29440302; 28 more
- otx2.S (orthodenticle homeobox 2 S homeolog): (NF stage 18 to 19, RNA in situ) PMID:22227340; (NF stage 11.5 to 12, RNA in situ) PMID:12783784; 108 more
- oxsr1.S: (NF stage 33 and 34 to 35/36, RNA in situ) PMID:22791896
- p2rx1.S: (NF stage 14, RNA in situ) PMID:31402854
- p2ry4.L: (NF stage 17, RNA in situ) PMID:9139711; (NF stage 17, RNA in situ) PMID:30069871; 6 more
- pafah1b1.S: (NF stage 10.5, RNA in situ) PMID:22507908; (NF stage 19, RNA in situ) PMID:22507908; 1 more
- pak3.L (p21 protein (Cdc42/Rac)-activated kinase 3 L homeolog): (NF stage 14, RNA in situ) PMID:16457797; (NF stage 15, RNA in situ) PMID:24125469; 1 more
- pak4.L (p21 protein (Cdc42/Rac)-activated kinase 4 L homeolog): (NF stage 10, RNA in situ) PMID:17314132
- pard6b.L: (NF stage 24, RNA in situ) PMID:24204686; (NF stage 9, RNA in situ) PMID:24204686; 1 more
- pard6b.S: (NF stage 17 to 18, RNA in situ) PMID:10704862; (NF stage 13 to 21, RNA in situ) PMID:10704862
- pax2.L: (NF stage 21, RNA in situ) PMID:28427856; (NF stage 18 to 20, RNA in situ) PMID:29440302; 27 more
- pax3.L: (NF stage 18, RNA in situ) PMID:28663133; (NF stage 18, RNA in situ) PMID:28870996; 40 more
- pax3.S: (NF stage 11.5, RNA in situ) PMID:9169853; (NF stage 11.5, RNA in situ) PMID:25453832; 75 more
- pax6.L: (NF stage 14 to 16, RNA in situ) PMID:28472630; (NF stage 31, RNA in situ) PMID:18521943; 81 more
- pax6.S: (NF stage 16, RNA in situ) PMID:21035438; (NF stage 14 to 20, RNA in situ) PMID:16914488
- pax7.L: (NF stage 18, RNA in situ) PMID:20116373; (NF stage 33 and 34 to 35/36, RNA in situ) PMID:26042028; 2 more
- pax8.L: (NF stage 20, RNA in situ) PMID:21663658; (NF stage 20, RNA in situ) PMID:22318231; 12 more
- pbrm1.L: (NF stage 15 to 20, RNA in situ) PMID:28634230
- pbx1.S: (NF stage 21, RNA in situ) PMID:11960001; (NF stage 15, RNA in situ) PMID:11960001
- pcdh1.L (protocadherin 1 L homeolog): (NF stage 18, RNA in situ) PMID:11944936; (NF stage 13 to 21, RNA in situ) PMID:21276789; 2 more
- pcdh18.L: (NF stage 25, RNA in situ) PMID:20692252; (NF stage 31, RNA in situ) PMID:20692252; 2 more
- pcdh18.S (protocadherin 18 S homeolog): (NF stage 20, RNA in situ) PMID:28870996
- pcdh7.L: (NF stage 14 to 19, RNA in situ) PMID:19384961; (NF stage 16, RNA in situ) PMID:9512415; 7 more
- pcdh8.L: (NF stage 23, RNA in situ) PMID:24339193; (NF stage 15, RNA in situ) PMID:21529371
- pcdh8l.L: (NF stage 20, RNA in situ) PMID:28829038
- pcdh8l.S (protocadherin-8-like S homeolog): (NF stage 22, RNA in situ) PMID:20692252; (NF stage 17, RNA in situ) PMID:26879760; 8 more
- pced1a.L: (NF stage 18, RNA in situ) PMID:20503379; (NF stage 11, RNA in situ) PMID:20503379
- pcna.L: (NF stage 14, RNA in situ) PMID:30087422; (NF stage 15 to 20, RNA in situ) PMID:28634230
- pcna.S: (NF stage 28, RNA in situ) PMID:15533822; (NF stage 20, RNA in situ) PMID:15533822; 3 more
- pcsk5.S (proprotein convertase subtilisin/kexin type 5 S homeolog): (neurula stage, RNA in situ) PMID:15844195
- pcsk7.L: (NF stage 21 to 22, RNA in situ) PMID:22761776; (NF stage 16, RNA in situ) PMID:22761776; 3 more
- pdcd10.S: (NF stage 12, RNA in situ) PMID:16281171; (NF stage 15, RNA in situ) PMID:16281171; 1 more
- pdcd4.L: (NF stage 15 to 20, RNA in situ) PMID:28634230
- pdgfa.L: (NF stage 24, RNA in situ) PMID:28526750; (NF stage 18, RNA in situ) PMID:28526750
- pdgfa.S: (NF stage 10 to 12, RNA in situ) PMID:7555734
- pdgfra.L: (NF stage 21, RNA in situ) PMID:7655077; (NF stage 14 to 24, RNA in situ) PMID:24360908; 5 more
- pdk4.L: (NF stage 18, RNA in situ) PMID:15614765; (NF stage 29 and 30, RNA in situ) PMID:15614765
- pdzrn3.L: (NF stage 37 and 38, RNA in situ) PMID:26934292
- per1.L (period circadian regulator 1 L homeolog): (NF stage 18, RNA in situ) PMID:18716681; (NF stage 27 to 28, RNA in situ) PMID:18716681; 3 more
- per2.L (period circadian regulator 2 L homeolog): (NF stage 16 to 18, RNA in situ) PMID:18716681
- perp.S: (NF stage 15 to 20, RNA in situ) PMID:28634230
- pfdn6.L: (NF stage 22 to 23, RNA in situ) PMID:26009237; (NF stage 16, RNA in situ) PMID:26009237; 1 more
- pfdn6.S: (NF stage 22 to 23, RNA in situ) PMID:26009237; (NF stage 13 to 19, RNA in situ) PMID:26009237
- pfkfb1.S: (NF stage 14, RNA in situ) PMID:23623824; (NF stage 12, RNA in situ) PMID:23623824
- pfkfb2.L: (NF stage 40, RNA in situ) PMID:23623824; (NF stage 26, RNA in situ) PMID:23623824
- pfkfb3.L: (NF stage 16, RNA in situ) PMID:29038306; (NF stage 14, RNA in situ) PMID:29038306; 1 more
- pfkfb3.S: (NF stage 14, RNA in situ) PMID:23623824; (NF stage 18, RNA in situ) PMID:16109038; 2 more
- pfkfb4.L: (NF stage 18, RNA in situ) PMID:29038306; (NF stage 14, RNA in situ) PMID:29038306; 3 more
- pfkfb4.S: (NF stage 14, RNA in situ) PMID:23623824
- pfkp.S (phosphofructokinase, platelet S homeolog): (NF stage 22, RNA in situ) PMID:23623824; (NF stage 18, RNA in situ) PMID:23623824; 1 more
- pgam5.L: (NF stage 20, RNA in situ) PMID:28506997; (NF stage 11.5, RNA in situ) PMID:28506997; 2 more
- pgam5.S: (NF stage 18, RNA in situ) PMID:28506997
- phb1.L: (NF stage 18, RNA in situ) PMID:21062864; (NF stage 18, RNA in situ) PMID:26259516; 6 more
- phox2a.S: (NF stage 14 to 23, RNA in situ) PMID:25786414; (NF stage 17 to 18, RNA in situ) PMID:25786414; 2 more
- phyhdlb.L: (NF stage 14, RNA in situ) PMID:16916602; (NF stage 11, RNA in situ) PMID:16916602
- pias1.L: (NF stage 20, RNA in situ) PMID:21780242; (NF stage 28, RNA in situ) PMID:21780242
- pias2.L: (NF stage 20, RNA in situ) PMID:21780242
- pias3.L: (NF stage 28, RNA in situ) PMID:21780242; (NF stage 20, RNA in situ) PMID:21780242
- pias4.L: (NF stage 18, RNA in situ) PMID:15496439; (NF stage 20, RNA in situ) PMID:21780242; 2 more
- pik3ca.L: (NF stage 15 to 20, RNA in situ) PMID:28634230
- pim1.L: (NF stage 15 to 20, RNA in situ) PMID:28634230
- pitx1.L: (NF stage 33 and 34, RNA in situ) PMID:11170348; (NF stage 33 and 34, RNA in situ) PMID:10534625; 11 more
- pitx2.L: (NF stage 29 and 30, RNA in situ) PMID:21683063; (NF stage 26, RNA in situ) PMID:27158779; 1 more
- pitx2.S: (NF stage 26, RNA in situ) PMID:11520678; (NF stage 26, RNA in situ) PMID:22227339; 5 more
- pitx3.L: (NF stage 24, RNA in situ) PMID:19224982; (NF stage 24, RNA in situ) PMID:11287205; 11 more
- pitx3.S: (NF stage 18, RNA in situ) PMID:25446028
- pjvk.L: (NF stage 37 and 38, RNA in situ) PMID:15254896
- pkd2.L: (NF stage 19, RNA in situ) PMID:30428378; (NF stage 33 and 34, RNA in situ) PMID:30428378; 2 more
- pkdcc.2.S: (NF stage 18, RNA in situ) PMID:15614783; (NF stage 10 to 35/36, RNA in situ) PMID:26270962; 1 more
- pkdcc.S: (NF stage 10 to 33/34, RNA in situ) PMID:26270962; (NF stage 24, RNA in situ) PMID:27016259
- pkm.L (pyruvate kinase M1/2 L homeolog): (NF stage 15 to 20, RNA in situ) PMID:28634230
- pld1.L: (NF stage 10.5, RNA in situ) PMID:26806705
- plk1.L (polo like kinase 1 L homeolog): (NF stage 15 to 20, RNA in situ) PMID:28634230
- plk2.S: (NF stage 26, RNA in situ) PMID:16278889; (NF stage 29 and 30, RNA in situ) PMID:16278889
- plk4.L: (NF stage 1 to 35/36, RNA in situ) PMID:26150138
- plxna1.L: (NF stage 23, RNA in situ) PMID:20946874; (NF stage 16, RNA in situ) PMID:20946874; 1 more
- pmel.S: (NF stage 33 and 34 to 41, RNA in situ) PMID:20060393; (NF stage 33 and 34, RNA in situ) PMID:20060393
- pmp22.L (peripheral myelin protein 22 L homeolog): (NF stage 14 to 25, RNA in situ) PMID:24360908; (NF stage 15, RNA in situ) PMID:25616247; 2 more
- pnhd.L: (NF stage 17, RNA in situ) PMID:24360906; (NF stage 14, RNA in situ) PMID:32859582; 8 more
- pnp.L: (NF stage 15, RNA in situ) PMID:19598125; (NF stage 28, RNA in situ) PMID:19598125
- pomc.L: (NF stage 35 and 36, RNA in situ) PMID:16172985; (NF stage 37 and 38, RNA in situ) PMID:16172985
- popdc1.L: (NF stage 19, RNA in situ) PMID:16407138
- pou2f1.S: (NF stage 17, RNA in situ) PMID:18241856; (NF stage 17, RNA in situ) PMID:7542467; 6 more
- pou3f1.L: (NF stage 16, RNA in situ) PMID:29877572
- pou3f1.S: (NF stage 19, RNA in situ) PMID:1717323; (NF stage 15, RNA in situ) PMID:1717323
- pou3f2.L: (NF stage 14, RNA in situ) PMID:29877572; (NF stage 18, RNA in situ) PMID:27576864; 1 more
- pou3f3.L: (NF stage 16, RNA in situ) PMID:29877572; (NF stage 14, RNA in situ) PMID:29877572
- pou3f3.S: (NF stage 33 and 34, RNA in situ) PMID:25446275
- pou3f4.L: (NF stage 20, RNA in situ) PMID:20209433; (NF stage 35 and 36, RNA in situ) PMID:20668882; 1 more
- pou4f1.L: (NF stage 14, RNA in situ) PMID:9698439; (NF stage 28, RNA in situ) PMID:27576864
- pou4f2.L: (NF stage 18, RNA in situ) PMID:15772131
- pou4f4.L: (NF stage 18, RNA in situ) PMID:27576864; (NF stage 17, RNA in situ) PMID:27576864; 4 more
- pou4f4.S: (NF stage 18, RNA in situ) PMID:11401395; (NF stage 16, RNA in situ) PMID:11401395; 2 more
- pou5f3.2.L: (NF stage 14, RNA in situ) PMID:15292233; (NF stage 14, RNA in situ) PMID:16651543; 18 more
- pou5f3.3.L: (NF stage 8, RNA in situ) PMID:8432392; (NF stage 15 to 16, RNA in situ) PMID:24715458; 2 more
- pou5f3.L: (NF stage 15 to 16, RNA in situ) PMID:24715458; (NF stage 10.25, RNA in situ) PMID:16651543; 4 more
- ppan.L: (NF stage 28, RNA in situ) PMID:21558383; (NF stage 12, RNA in situ) PMID:21558383; 3 more
- ppard.S: (NF stage 11, RNA in situ) PMID:24367589
- ppia.L (peptidylprolyl isomerase A (cyclophilin A) L homeolog): (NF stage 15 to 39, RNA in situ) PMID:15533818
- ppm1d.L: (NF stage 15 to 20, RNA in situ) PMID:28634230
- ppox.L: (NF stage 14 to 28, RNA in situ) PMID:19181189
- ppp2r5e.S: (NF stage 10 to 11, RNA in situ) PMID:14522869; (NF stage 15, RNA in situ) PMID:14522869
- ppp3ca.L: (NF stage 26, RNA in situ) PMID:10627609
- pqbp1.L: (NF stage 22, RNA in situ) PMID:25209246
- prc1.S: (NF stage 14 to 15, RNA in situ) PMID:18207743; (NF stage 13 to 15, RNA in situ) PMID:18207743
- prdm1.L: (NF stage 1 to 40, RNA in situ) PMID:30157169; (NF stage 13 to 20, RNA in situ) PMID:30157169; 2 more
- prdm1.S: (NF stage 14, RNA in situ) PMID:18191829; (NF stage 15 to 17, RNA in situ) PMID:21069826; 2 more
- prdm12.L: (NF stage 12.5 to 13, RNA in situ) PMID:26443638; (NF stage 15, RNA in situ) PMID:25576027; 6 more
- prdm13.L: (NF stage 14 to 32, RNA in situ) PMID:24370451; (NF stage 22, RNA in situ) PMID:24370451; 2 more
- prdm16.S: (NF stage 23, RNA in situ) PMID:16574097; (NF stage 24, RNA in situ) PMID:16574097
- prdm8.L: (NF stage 14, RNA in situ) PMID:24370451
- prdx1.L: (NF stage 16, RNA in situ) PMID:28827763; (NF stage 14, RNA in situ) PMID:28827763
- prdx1.S (peroxiredoxin 1 S homeolog): (NF stage 18 to 20, RNA in situ) PMID:21920462
- prdx2.L: (NF stage 18 to 20, RNA in situ) PMID:21920462
- prdx3.S: (NF stage 23 to 24, RNA in situ) PMID:21920462; (NF stage 18 to 20, RNA in situ) PMID:21920462
- prdx5.L: (NF stage 18 to 20, RNA in situ) PMID:21920462; (NF stage 23 to 24, RNA in situ) PMID:21920462
- prdx6.S: (NF stage 23 to 24, RNA in situ) PMID:21920462; (NF stage 18 to 20, RNA in situ) PMID:21920462; 1 more
- prickle1.S: (NF stage 15, RNA in situ) PMID:24715458; (NF stage 17 to 27, RNA in situ) PMID:12128221; 3 more
- prickle3.L (prickle homolog 3 L homeolog): (NF stage 18, RNA in situ) PMID:26079437; (NF stage 24, RNA in situ) PMID:26079437; 4 more
- prkci.L: (NF stage 10, RNA in situ) PMID:21813572
- prkcsh.L: (NF stage 18, RNA in situ) PMID:26671672; (NF stage 23, RNA in situ) PMID:26671672; 1 more
- prkd1.L (protein kinase D1 L homeolog): (NF stage 20, RNA in situ) PMID:15893974; (NF stage 10 to 33/34, RNA in situ) PMID:30171710
- prmt1.L: (NF stage 18, RNA in situ) PMID:25499267; (NF stage 9, RNA in situ) PMID:16214893; 3 more
- prmt1.S: (NF stage 15 to 20, RNA in situ) PMID:28634230; (NF stage 10.5, RNA in situ) PMID:9831640
- prmt5.L: (NF stage 15 to 20, RNA in situ) PMID:28634230
- prmt7.L: (NF stage 15, RNA in situ) PMID:30127333; (NF stage 25, RNA in situ) PMID:30127333
- prox1.L: (NF stage 26 to 32, RNA in situ) PMID:12112470
- prph.L: (NF stage 17, RNA in situ) PMID:9727831; (NF stage 18, RNA in situ) PMID:10870090; 5 more
- prps1.L: (NF stage 33 and 34, RNA in situ) PMID:19681139
- prrx1.L: (NF stage 33 and 34 to 37/38, RNA in situ) PMID:25446275
- prrx2.L: (NF stage 33 and 34 to 37/38, RNA in situ) PMID:25446275; (NF stage 29 and 30, RNA in situ) PMID:29896701; 1 more
- ptbp1.S: (NF stage 24, RNA in situ) PMID:23124965; (NF stage 14 to 16, RNA in situ) PMID:23124965
- ptbp2.L (polypyrimidine tract binding protein 2 L homeolog): (NF stage 18, RNA in situ) PMID:23124965
- ptbp3.S: (NF stage 20, RNA in situ) PMID:23124965; (NF stage 24, RNA in situ) PMID:23124965
- ptch1.S: (NF stage 18, RNA in situ) PMID:11165486; (NF stage 14, RNA in situ) PMID:22309705; 8 more
- ptch2.L: (NF stage 15 to 16, RNA in situ) PMID:20534674; (NF stage 41, RNA in situ) PMID:12620982; 3 more
- pten.L: (NF stage 15 to 20, RNA in situ) PMID:28634230
- ptf1a.L: (NF stage 26, RNA in situ) PMID:16751182; (NF stage 28, RNA in situ) PMID:16751182; 2 more
- ptgds.S: (NF stage 13, RNA in situ) PMID:9199373; (NF stage 12, RNA in situ) PMID:19736322; 3 more
- ptgs2.S: (NF stage 15 to 20, RNA in situ) PMID:28634230; (NF stage 26 to 32, RNA in situ) PMID:28634230
- ptk2.L: (NF stage 15 to 20, RNA in situ) PMID:28634230
- ptk7.L: (NF stage 13 to 18, RNA in situ) PMID:19004858; (NF stage 26, RNA in situ) PMID:19004858
- ptmap12.L: (NF stage 11, RNA in situ) PMID:16916602; (NF stage 10, RNA in situ) PMID:15110719; 1 more
- ptp4a3.L: (NF stage 22, RNA in situ) PMID:24376839; (NF stage 18, RNA in situ) PMID:24376839; 3 more
- ptpn13.L: (NF stage 10, RNA in situ) PMID:16086323; (NF stage 14, RNA in situ) PMID:16086323
- ptpn3.S: (NF stage 29 and 30, RNA in situ) PMID:15893974; (NF stage 18, RNA in situ) PMID:15893974
- ptpra.S: (NF stage 24, RNA in situ) PMID:9671944; (NF stage 27 to 32, RNA in situ) PMID:9671944; 1 more
- pygo2.S: (NF stage 13, RNA in situ) PMID:12941625
- qki.S: (NF stage 18, RNA in situ) PMID:9303534
- rab11a.S: (NF stage 14, RNA in situ) PMID:23354119
- rab11fip4.L: (NF stage 19, RNA in situ) PMID:24801179; (NF stage 13, RNA in situ) PMID:24801179; 1 more
- rab11fip4l.L: (NF stage 11, RNA in situ) PMID:16916602
- rab3d.L: (NF stage 15, RNA in situ) PMID:21520330
- rac1.L: (NF stage 25, RNA in situ) PMID:12049773; (NF stage 12, RNA in situ) PMID:12049773; 3 more
- rad21.S: (NF stage 15 to 20, RNA in situ) PMID:28634230
- raf1.S: (NF stage 15 to 20, RNA in situ) PMID:28634230
- rai1.S: (NF stage 33 and 34, RNA in situ) PMID:24878353; (NF stage 18, RNA in situ) PMID:24878353; 2 more
- ralgds.S: (NF stage 10 to 20, RNA in situ) PMID:25403746
- ran.S: (NF stage 13, RNA in situ) PMID:25946333
- rapgef3.S: (NF stage 18, RNA in situ) PMID:15759276; (NF stage 37 and 38, RNA in situ) PMID:15759276; 2 more
- rara.L: (NF stage 10 to 11, RNA in situ) PMID:16839186; (NF stage 14, RNA in situ) PMID:16839186; 9 more
- rarb.L: (NF stage 28, RNA in situ) PMID:28432217
- rarg.S: (NF stage 25, RNA in situ) PMID:16839186; (NF stage 18, RNA in situ) PMID:12676320; 7 more
- ras-dva1.L: (NF stage 12.5, RNA in situ) PMID:16410411; (NF stage 25, RNA in situ) PMID:12711553; 11 more
- rassf10.L: (NF stage 14 to 25, RNA in situ) PMID:24360908
- rax.L: (NF stage 13 to 14, RNA in situ) PMID:29440302; (NF stage 15 to 28, RNA in situ) PMID:12874136; 15 more
- rax.S: (NF stage 17, RNA in situ) PMID:16274967; (NF stage 35 and 36, RNA in situ) PMID:15558469; 41 more
- rax2.L: (NF stage 13, RNA in situ) PMID:25446028
- rb1.S: (NF stage 16 to 19, RNA in situ) PMID:17188261
- rbbp4.L: (NF stage 20, RNA in situ) PMID:19877271; (NF stage 22 to 24, RNA in situ) PMID:19877271; 5 more
- rbfox2.S: (NF stage 13, RNA in situ) PMID:24801179; (NF stage 33 and 34, RNA in situ) PMID:24801179; 3 more
- rbm38.L: (NF stage 17 to 20, RNA in situ) PMID:14736748; (NF stage 32, RNA in situ) PMID:14736748; 1 more
- rbm42.L: (NF stage 10 to 20, RNA in situ) PMID:25403746
- rbm4b.L (RNA binding motif protein 4B L homeolog): (NF stage 20, RNA in situ) PMID:18521943
- rbmx.S: (NF stage 20, RNA in situ) PMID:18521943; (NF stage 25, RNA in situ) PMID:18521943
- rbp1.L: (NF stage 13, RNA in situ) PMID:28663132
- rbpj.S: (NF stage 15 to 16, RNA in situ) PMID:9043084
- rcan2.L: (NF stage 32, RNA in situ) PMID:22196400
- rcc2.L: (NF stage 27, RNA in situ) PMID:18094028; (NF stage 10, RNA in situ) PMID:18094028
- rcor2.L: (NF stage 13 to 29/30, RNA in situ) PMID:9831640
- rdh10.L: (NF stage 13, RNA in situ) PMID:20563993; (NF stage 29 and 30, RNA in situ) PMID:20563993
- rdh10.S: (NF stage 18, RNA in situ) PMID:19141675; (NF stage 32, RNA in situ) PMID:19141675; 2 more
- reep4.S: (NF stage 12 to 18, RNA in situ) PMID:19123125
- rest.L: (NF stage 19, RNA in situ) PMID:16525062; (NF stage 18, RNA in situ) PMID:12351707; 4 more
- rfx1.L: (NF stage 26, RNA in situ) PMID:22227339; (NF stage 24, RNA in situ) PMID:22227339
- rfx2.S: (NF stage 14, RNA in situ) PMID:22227339
- rfx3.S: (NF stage 26, RNA in situ) PMID:22227339; (NF stage 24, RNA in situ) PMID:22227339
- rfx4.S: (NF stage 24, RNA in situ) PMID:22227339; (NF stage 14, RNA in situ) PMID:24530844
- rfx5.L (regulatory factor X5 L homeolog): (NF stage 26, RNA in situ) PMID:22227339; (NF stage 24, RNA in situ) PMID:22227339
- rfx7.L: (NF stage 20, RNA in situ) PMID:24530844; (NF stage 10, RNA in situ) PMID:24530844; 1 more
- rgma.L: (NF stage 18, RNA in situ) PMID:15614765; (NF stage 17, RNA in situ) PMID:15671031; 4 more
- rgs4.S: (NF stage 10.25 to 35/36, RNA in situ) PMID:10851124
- rheb.L: (NF stage 15 to 20, RNA in situ) PMID:28634230
- rhoa.L: (NF stage 23, RNA in situ) PMID:10556059; (NF stage 10.5, RNA in situ) PMID:10556059; 2 more
- rhob.S: (NF stage 33 and 34, RNA in situ) PMID:17049930; (NF stage 22, RNA in situ) PMID:17049930; 3 more
- rhov.S (ras homolog family member V S homeolog): (NF stage 13 to 21, RNA in situ) PMID:17761159
- ric8a.S: (NF stage 15, RNA in situ) PMID:21726669; (NF stage 19, RNA in situ) PMID:21726669
- ripply3.L: (NF stage 14, RNA in situ) PMID:27576864; (NF stage 18, RNA in situ) PMID:27576864; 2 more
- ripply3.S: (NF stage 13, RNA in situ) PMID:22354841; (NF stage 18, RNA in situ) PMID:22354841; 3 more
- rmnd5a.L: (NF stage 18, RNA in situ) PMID:25793641; (NF stage 24, RNA in situ) PMID:25793641; 1 more
- rnd1.L: (NF stage 20 to 22, RNA in situ) PMID:10556059; (NF stage 10, RNA in situ) PMID:10556059; 2 more
- rnf128.L: (NF stage 20, RNA in situ) PMID:12435366
- rnf146.S: (NF stage 17, RNA in situ) PMID:28807725
- rnf222.L: (NF stage 14, RNA in situ) PMID:16916602; (NF stage 11, RNA in situ) PMID:16916602
- rnf38.L: (NF stage 16, RNA in situ) PMID:28096217
- rnmt.L: (NF stage 10, RNA in situ) PMID:27002806; (NF stage 15, RNA in situ) PMID:27002806; 2 more
- ror2.L: (NF stage 11.5 to 12, RNA in situ) PMID:12399314; (NF stage 15, RNA in situ) PMID:12399314; 9 more
- rp2.S: (NF stage 10 to 20, RNA in situ) PMID:25403746
- rpf2.S: (NF stage 28 to 29/30, RNA in situ) PMID:15254896; (NF stage 24 to 26, RNA in situ) PMID:15254896
- rpl32.L (ribosomal protein L32 L homeolog): (NF stage 22, RNA in situ) PMID:16281171; (NF stage 15, RNA in situ) PMID:16281171
- rps3.L: (NF stage 25 to 32, RNA in situ) PMID:9375795
- rrbp1.S: (NF stage 32, RNA in situ) PMID:28034797
- rsph6a.L: (NF stage 13, RNA in situ) PMID:15763213
- rspo2.L: (NF stage 29 and 30, RNA in situ) PMID:15469841; (NF stage 15, RNA in situ) PMID:15469841; 3 more
- rtn1.L: (NF stage 7 to 12.5, RNA in situ) PMID:17969151; (NF stage 13 to 21, RNA in situ) PMID:17969151; 1 more
- rtn2.L: (NF stage 19, RNA in situ) PMID:15765506
- rtn3.L: (NF stage 13 to 21, RNA in situ) PMID:15765506; (NF stage 10, RNA in situ) PMID:20503379; 3 more
- runx1.L: (NF stage 15, RNA in situ) PMID:21529371; (NF stage 14, RNA in situ) PMID:15983404; 1 more
- runx1t1.L: (NF stage 15, RNA in situ) PMID:22121111
- runx2.L: (NF stage 39, RNA in situ) PMID:17474117; (NF stage 35 and 36, RNA in situ) PMID:17474117; 1 more
- runx3.L: (NF stage 23, RNA in situ) PMID:22564795; (NF stage 20, RNA in situ) PMID:20433948
- rusc1.L: (NF stage 18, RNA in situ) PMID:27633991
- rusc2.L: (NF stage 18, RNA in situ) PMID:27633991; (NF stage 22, RNA in situ) PMID:27633991
- ruvbl1.L: (NF stage 26, RNA in situ) PMID:10842076
- ruvbl1.S: (NF stage 26, RNA in situ) PMID:10842076
- ruvbl2.L: (NF stage 26, RNA in situ) PMID:10842076; (NF stage 15, RNA in situ) PMID:10842076; 1 more
- rxrb.L: (NF stage 23, RNA in situ) PMID:9053327
- s1pr2.L: (NF stage 32, RNA in situ) PMID:20712001
- s1pr2.S: (NF stage 32, RNA in situ) PMID:20712001; (NF stage 27, RNA in situ) PMID:20712001
- s1pr5.L (sphingosine-1-phosphate receptor 5 L homeolog): (NF stage 17, RNA in situ) PMID:20712001; (NF stage 32, RNA in situ) PMID:20712001
- sall1.L: (NF stage 17, RNA in situ) PMID:28322736; (NF stage 10.5, RNA in situ) PMID:24715458; 7 more
- sall3.L: (NF stage 35 and 36, RNA in situ) PMID:19595764; (NF stage 14, RNA in situ) PMID:19595764; 4 more
- sall4.L: (NF stage 12, RNA in situ) PMID:24715458; (NF stage 15, RNA in situ) PMID:24715458; 8 more
- satb2.L (SATB homeobox 2 L homeolog): (NF stage 37 and 38, RNA in situ) PMID:29217200
- satb2.S: (NF stage 33 and 34 to 37/38, RNA in situ) PMID:25446275; (NF stage 35 and 36, RNA in situ) PMID:25446275; 1 more
- satpb.L: (NF stage 25, RNA in situ) PMID:11330857; (NF stage 20, RNA in situ) PMID:11330857; 5 more
- scn1a.L: (NF stage 24, RNA in situ) PMID:12351707
- scn1a.S: (NF stage 18, RNA in situ) PMID:12351707
- scp2.L: (NF stage 28, RNA in situ) PMID:25127994
- sdc1.L: (NF stage 11.5, RNA in situ) PMID:8951790; (NF stage 15, RNA in situ) PMID:8951790; 3 more
- sdc2.L: (NF stage 15, RNA in situ) PMID:8951790; (NF stage 11.5, RNA in situ) PMID:8951790; 1 more
- sdc4.S: (NF stage 12, RNA in situ) PMID:19144724; (NF stage 26, RNA in situ) PMID:18403410; 4 more
- sds.S (serine dehydratase S homeolog): (NF stage 11.5 to 35/36, RNA in situ) PMID:15465491
- sec23ip.S: (NF stage 26, RNA in situ) PMID:20308572
- sec61g.L: (NF stage 13 to 29/30, RNA in situ) PMID:9831640
- sema3a.L: (NF stage 32, RNA in situ) PMID:18985750; (NF stage 25, RNA in situ) PMID:18985750
- sema3c.S: (NF stage 28, RNA in situ) PMID:18985750
- sema3d.S: (NF stage 28 to 32, RNA in situ) PMID:18985750; (NF stage 29 and 30, RNA in situ) PMID:18985750; 2 more
- sema3fl.L: (NF stage 16 to 19, RNA in situ) PMID:18985750; (NF stage 28, RNA in situ) PMID:18985750
- sema4a.L: (NF stage 29 and 30, RNA in situ) PMID:18985750; (NF stage 16 to 19, RNA in situ) PMID:18985750
- sema4b.S: (NF stage 25, RNA in situ) PMID:18985750
- sema4c.L (semaphorin 4C L homeolog): (NF stage 16 to 19, RNA in situ) PMID:18985750; (NF stage 28, RNA in situ) PMID:18985750; 2 more
- sema5b.S: (NF stage 14 to 15, RNA in situ) PMID:18985750; (NF stage 28 to 32, RNA in situ) PMID:18985750; 2 more
- sema6a.S: (NF stage 14 to 15, RNA in situ) PMID:18985750; (NF stage 16 to 19, RNA in situ) PMID:18985750
- sema6b.L: (NF stage 32, RNA in situ) PMID:18985750; (NF stage 16 to 19, RNA in situ) PMID:18985750
- sema6d.L: (NF stage 26, RNA in situ) PMID:16281171; (NF stage 23 to 27, RNA in situ) PMID:18985750; 7 more
- senp1.L: (NF stage 19, RNA in situ) PMID:15298680
- senp1.S (SUMO specific peptidase 1 S homeolog): (NF stage 19, RNA in situ) PMID:15298680
- septin5.S (septin 5 S homeolog): (NF stage 10 to 20, RNA in situ) PMID:25403746; (NF stage 26, RNA in situ) PMID:25403746; 1 more
- serpine2.L: (NF stage 32, RNA in situ) PMID:25758225; (NF stage 17, RNA in situ) PMID:38634469; 8 more
- serpine2.S (serpin peptidase inhibitor, clade E (nexin, plasminogen activator inhibitor type 1), member 2 S homeolog): (NF stage 26, RNA in situ) PMID:38634469
- sesn1.L: (NF stage 16 to 17, RNA in situ) PMID:16274967
- sesn2.L: (NF stage 18, RNA in situ) PMID:20503379
- set.S: (NF stage 20, RNA in situ) PMID:16426602; (NF stage 13, RNA in situ) PMID:16426602; 2 more
- setd1a.S: (NF stage 15 to 20, RNA in situ) PMID:28634230
- setdb1.L: (NF stage 15 to 20, RNA in situ) PMID:28634230
- sf3b4.S: (NF stage 13, RNA in situ) PMID:26874011; (NF stage 10.5, RNA in situ) PMID:24715458; 3 more
- sfrp1.L (secreted frizzled-related protein 1 L homeolog): (NF stage 35 and 36, RNA in situ) PMID:9806925; (NF stage 17 to 20, RNA in situ) PMID:19224982; 1 more
- sfrp2.S: (NF stage 28, RNA in situ) PMID:15977180; (NF stage 19, RNA in situ) PMID:16281171; 5 more
- sfrp5.L (secreted frizzled-related protein 5 L homeolog): (NF stage 23 to 24, RNA in situ) PMID:19224982; (NF stage 17 to 20, RNA in situ) PMID:19224982
- sfxn1.L: (NF stage 18, RNA in situ) PMID:20737508
- sh2d3c.L: (NF stage 16, RNA in situ) PMID:24801179; (NF stage 13, RNA in situ) PMID:24801179; 2 more
- sh3bgr.L: (NF stage 29 and 30, RNA in situ) PMID:26116879; (NF stage 32, RNA in situ) PMID:26116879
- sh3bgrl.L: (NF stage 20 to 40, RNA in situ) PMID:26116879
- sh3pxd2a.L: (NF stage 12.5, RNA in situ) PMID:29049289; (NF stage 14, RNA in situ) PMID:29049289
- shd.L (Src homology 2 domain containing transforming protein D L homeolog): (NF stage 22, RNA in situ) PMID:15614783; (NF stage 18 to 22, RNA in situ) PMID:15614783
- shh.L: (NF stage 15, RNA in situ) PMID:12668635; (NF stage 15, RNA in situ) PMID:30625369; 18 more
- shisa1.L: (NF stage 17, RNA in situ) PMID:15680328; (NF stage 13, RNA in situ) PMID:15680328; 2 more
- shisa2.L: (NF stage 35 and 36, RNA in situ) PMID:16741873; (NF stage 14, RNA in situ) PMID:17065233; 2 more
- shroom1.L: (NF stage 10.5, RNA in situ) PMID:19384856; (NF stage 17, RNA in situ) PMID:19384856
- shroom2.L: (NF stage 15, RNA in situ) PMID:19384856; (NF stage 17, RNA in situ) PMID:19384856; 1 more
- shroom3.L: (NF stage 13, RNA in situ) PMID:14680628; (NF stage 17, RNA in situ) PMID:14680628; 8 more
- sim2.S: (NF stage 20, RNA in situ) PMID:11091086; (NF stage 10 to 10.5, RNA in situ) PMID:11091086; 1 more
- sin3a.S: (NF stage 21, RNA in situ) PMID:11128570
- sipa1l3.L: (NF stage 20, RNA in situ) PMID:27993984; (NF stage 13 to 14, RNA in situ) PMID:27993984
- six1.L: (NF stage 13 to 14, RNA in situ) PMID:15223346; (NF stage 20 to 26, RNA in situ) PMID:16271713; 69 more
- six3.L: (NF stage 20, RNA in situ) PMID:16360041; (NF stage 12.5, RNA in situ) PMID:12944429; 20 more
- six4.L: (NF stage 39, RNA in situ) PMID:11231090; (NF stage 22, RNA in situ) PMID:11231090
- six4.S (SIX homeobox 4 S homeolog): (NF stage 21 to 22, RNA in situ) PMID:15223346; (NF stage 24 to 27, RNA in situ) PMID:15223346; 1 more
- six6.L: (NF stage 28, RNA in situ) PMID:28438336; (NF stage 15, RNA in situ) PMID:12944429; 1 more
- six6.S: (NF stage 35 and 36, RNA in situ) PMID:11231090
- ska3.L (spindle and kinetochore associated complex subunit 3 L homeolog): (NF stage 18, RNA in situ) PMID:30087422
